Organism: Caenorhabditis elegans
Source: WormBase phenotype annotations

Genes whose perturbation gives this phenotype (4):
- osm-6 (Intraflagellar transport protein 52 C-terminal domain-containing protein): (allele) WB:WBVar00095129
- osm-1 (Intraflagellar transport protein osm-1): (allele) WB:WBVar00095128
- osm-5 (Intraflagellar transport protein 88 homolog): (allele) WB:WBVar00095130
- che-13 (Intraflagellar transport protein che-13): (allele) WB:WBVar00144317

Phenotype: axoneme short
The microbule-based fibrillar bundle in the core of the cilium is reduced in length compared to axonemes of similar cells in control animals.
Identifier: WBPhenotype:0000263
Parent terms: is a axoneme morphology variant
